XBP1 (X-box binding protein 1)
Homo sapiens, ChEA3 tissue library, circulatory

Content: genes co-expressed with the factor in samples of this tissue

Co-expressed genes (300):
HERPUD1 CARS1 ATF4 ALG2 DDIT3 ZKSCAN7 MTHFD2 GOLGA5 ADM2 P4HA2 MSC RASSF1 CEBPG FAM216A POLR3D GOLGA2 VDR GPR176 CHAC1 SNX24 SPATS2L ASNS FILIP1L ERN1 COG3
SLC15A3 AC138969.4 GAL3ST1 DACT1 PCK2 CNST TMEM39A PPP3CC SESN2 ADO ALDH1L2 ZNFX1 SLC6A9 SLC12A1 EN2 GARS1 MATN1 DERL1 TBL2 SCFD1 SELENOS C22orf46P GTF2H1 TLK2 SMURF1
IFRD1 TEX2 TERF2IP RP11-453E17.3 SPTY2D1 ATE1OSP COL16A1 IFITM3 ANKLE2 SLFN5 MROH8 PRM3 NNMT ATP2B3 ISCA1P4 TRIB3 SLC8A2 COL1A1 FAM231D SERPINE2 TSEN15 MEIS3 PTX3 CEBPB PASD1
DORIP1 GORAB FSTL3 CLTRN PPP1R15A DCC FNDC7 PHF24 NUPR1 SLC1A5 SLC1A4 RP11-1212A22.4 NRBF2 C17orf107 TUFT1 LMO4 CDK20 PKNOX2 RIOK3 NFKBIZ OR52K3P PSAT1 HDDC2 EPSTI1 SIAH2
HAPLN4 JDP2 PHGDH ADAP1 GJB5 STK38 CDH12P2 IFIT5 RUSC2 ARFGAP3 FAM194C AC009237.11 CHIC2 OASL COL1A2 IFITM10 KRT10-AS1 ORMDL3 PXK LY6E NXPH4 KRCC1 PODNL1 BANK1 ZNF416
PGM3 RAB31 INHBE CFAP65 RTP4 RP11-814E24.3 IFITM1 DIPK1A SMTNL1 GYG2 SP110 SERINC4 KIFC3 BHLHE41 HMGB3P20 CITED2 EHBP1L1 PPIEL HLCS CREB3L1 YARS1 FICD STC2 SEC24D TAGLN
LY6G6C LARP6 AVEN KIR2DL4 ARHGEF2 ADAMTS2 DDX59 ZNF134 FUT7 RP4-641G12.3 EPHB3 HPS5 NOXRED1 CYP21A1P KCTD11 FAM9A RSAD2 PLSCR2 SLC25A43 UBE2F IFIT2 RRH CR2 KCMF1 SGK1
CD22 UST C1orf198 WDR88 PLAC8L1 COPZ2 TEAD3 MIA-RAB4B B4GALT4 CYTH3 PMM2 MXRA8 IGSF9 ISG15 TRIM64B TEKT1 KCNJ10 RNMT SRMS TP53RK ETV7 SAMD9 PJA1 PDLIM2 L3HYPDH
HSD3B2 PABPC1P8 MC5R PLEKHA4 ITGBL1 ZNF425 REM2 SUPV3L1 AC013439.4 SNAPC1 MX2 CCDC80 DASS-161H22.6 BLZF1 LGALS3BP RP11-80F22.8 GSX2 CMPK2 SELENOM IFIT1 NUAK2 ATP6V1B1 RP11-6L6.2 ARL4D SNHG32
NR3C1 OR7E115P IGKV1D-12 STAMBP VASN ZNF275 RP11-12A20.6 SLC13A3 N4BP1 UMAD1 GPR179 PIP5K1A PKDCC HLA-F RP11-844G16.1 LINGO3 ITGA11 PRR16 ALG1L2 MUC7 MAJIN SNX30 WDR87 SERP1 WFDC3
TRIM71 RP11-633G11.1 IGLV6-57 RBM47 KCNK6 FERRY3 IGHV3-15 RP11-48O20.5 CFAP300 PIM1 UBAP1 CD19 CCNP ZNF343 LOXL1 SALL4P2 CMKLR2 CCDC8 IGHV3-53 MX1 RP11-1319K7.1 RP11-195E2.2 MS4A1 AC011380.8 TNFRSF12A
FGA TNFRSF13B HDHD2 LIMA1 RP11-476C8.2 PRPH2 PPM1E VPS37A RFTN1 ABCB11 TM6SF2 OR7E102P AC114783.1 SLC6A13 KRT26 GOLGA2P9 RAB32 RAD23B NPIPA1 COL6A2 IGKJ5 TRAF3 RP11-432M8.5 IFIT3 TARM1
